GO term: CD4-positive, alpha-beta T cell proliferation
Species: Mus musculus
Database: Gene Ontology annotations
Description: The expansion of a CD4-positive, alpha-beta T cell population by cell division.
Identifier: GO:0035739
Parent terms: is a CD4-positive, alpha-beta T cell activation; is a alpha-beta T cell proliferation
Aspect: biological process
Evidence codes: IMP mutant phenotype

Genes annotated directly (1):
- Lilrb4a (leukocyte immunoglobulin-like receptor, subfamily B, member 4A): acts upstream of or within, IMP PMID:18792399
